# PrpR iModulon

Organism: Escherichia coli K-12 MG1655
Source: iModulonDB, dataset precise278
Method: independent component analysis of an RNA expression compendium
Expression variance explained: 0.00%

Member genes:
- prpB (b0331): 2-methylisocitrate lyase [Carbohydrate transport and metabolism]
- prpC (b0333): 2-methylcitrate synthase [Energy production and conversion]
- prpD (b0334): 2-methylcitrate dehydratase [Function unknown]
- prpE (b0335): propionyl-CoA synthetase [Lipid transport and metabolism]
- ptsI (b2416): PTS enzyme I [Carbohydrate transport and metabolism]
- galP (b2943): galactose:H(+) symporter [Amino acid transport and metabolism]

Regulator: PrpR
Function: Propionate catabolism
Category: Carbon Source Utilization
Overlap with the known regulon: precision 67%, recall 80%
